Organism: Homo sapiens
Source: Gene Ontology annotations
Aspect: biological process
Evidence codes: IBA biological aspect of ancestor; IDA direct assay; IEA electronic annotation

Genes annotated directly (2):
- SLC23A1 (solute carrier family 23 member 1): involved in, IDA PMID:10556483; IDA PMID:10631088; IDA PMID:11895172; IDA PMID:18247577; 3 more
- SLC23A2 (solute carrier family 23 member 2): involved in, IDA PMID:10471399; IDA PMID:10631088; IDA PMID:18247577; IDA (occurs in intestine) PMID:18417304; 3 more

Shown not to apply (1):
- SLC23A1 : involved in, IDA PMID:10556483

GO term: L-ascorbic acid transmembrane transport
The process in which L-ascorbic acid is transported across a lipid bilayer, from one side of a membrane to the other. L-ascorbate, (2R)-2-[(1S)-1,2-dihydroxyethyl]-4-hydroxy-5-oxo-2,5-dihydrofuran-3-olate, is vitamin C and has co-factor and anti-oxidant activities in many species.
Identifier: GO:0015882
Synonyms: L-ascorbate transport; vitamin C transport
Parent terms: is a monosaccharide transmembrane transport; is a vitamin transmembrane transport; is a carboxylic acid transmembrane transport
